# ultradian rhythm

Organism: Mus musculus
Source: Gene Ontology annotations
Aspect: biological process
Evidence codes: IEA electronic annotation; ISO sequence orthology; ISS sequence or structural similarity

The specific actions or reactions of an organism that recur with a regularity more frequent than every 24 hours.

Genes annotated directly (1):
- Enox2 (ecto-NOX disulfide-thiol exchanger 2): involved in, ISS; IEA; ISO

Identifier: GO:0007624
Parent terms: is a rhythmic process
